# negative regulation of cell size

Organism: Arabidopsis thaliana
Source: Gene Ontology annotations
Aspect: biological process
Evidence codes: IMP mutant phenotype

Any process that reduces cell size.

Genes annotated directly (1):
- NAC036 (NAC domain containing protein 36): acts upstream of or within, IMP PMID:19962211

Identifier: GO:0045792
Synonyms: down regulation of cell size; down-regulation of cell size; downregulation of cell size
Parent terms: is a regulation of cell size
